GO term: ribonuclease A activity
Species: Homo sapiens
Database: Gene Ontology annotations
Description: Catalysis of the endonucleolytic cleavage of RNA to 3'-phosphomononucleotides and 3'-phosphooligonucleotides ending in C-P or U-P with 2',3'-cyclic phosphate intermediates.
Identifier: GO:0004522
Synonyms: alkaline ribonuclease activity; ceratitis capitata alkaline ribonuclease activity; ribonucleate 3'-pyrimidino-oligonucleotidohydrolase activity; ribonucleic phosphatase activity
Parent terms: is a RNA endonuclease activity; is a phosphorus-oxygen lyase activity
Aspect: molecular function
Evidence codes: IDA direct assay; IEA electronic annotation; NAS non-traceable author statement; TAS traceable author statement

Genes annotated directly (4):
- RNASE1 (ribonuclease A family member 1, pancreatic): enables, TAS PMID:8049276; IEA
- RNASE2 (ribonuclease A family member 2): enables, IEA
- RNASE4 (ribonuclease A family member 4): enables, NAS PMID:7742370
- RNASE8 (ribonuclease A family member 8): enables, IDA PMID:11861908
